GOBP_NEGATIVE_REGULATION_OF_LIPID_BIOSYNTHETIC_PROCESS
Homo sapiens, MSigDB 2026.2.Hs, GO biological process

negative regulation of lipid biosynthetic process

Exact source: GO:0051055

Members (67):
SNAI1 MIR9-1 INSIG1 GFI1 ERLIN2 ORMDL2 TRIB3 COP1 ACADL UBR4 LPIN1 PIBF1 BMP5 REST MIR33A ABCA2 ERLIN1 ORMDL3 MIR185 WDTC1 MIR204 CEACAM1 SIRT1 MIR342 MIR30C1
WNT4 DCAF5 ANGPTL4 CYP7A1 GGCX SIK1 AKR1C3 PRMT3 MIR98 MIR206 MIR1-1 FANCD2OS PRKAA1 ACADVL GPER1 KLHL25 FBXW7 SCAP DKKL1 SNAI2 TMX1 PROX1 CHLSN APOC3 MIR132
NR0B1 APOE KIF12 ORMDL1 BMP2 BRCA1 PDGFB MARCHF6 APOC1 DKK3 MIR766 NFKB1 FGF19 ASXL3 MIR548P SPHK1 PDGFA
